Set: pre-mRNA binding
Species: Homo sapiens
Database: Harmonizome dataset GO Molecular Function Annotations 2025
Description: Interacting selectively and non-covalently with pre-messenger RNA (pre-mRNA), an intermediate molecule between DNA and protein that may contain introns and, at least in part, encodes one or more proteins. Introns are removed from pre-mRNA to form a mRNA molecule. (Gene Ontology, GO_0036002)
Link: http://amigo.geneontology.org/amigo/term/GO:0036002
Set type: molecular function
Association: gene-molecular function associations from curated gene annotations
Measurement: association by literature curation

Genes (34):
ARGLU1, CELF1, CELF2, CELF3, CELF4, CELF5, DDX5, ERI1, HNRNPA1, HNRNPL, HNRNPU, PRPF39, PRPF8, PTBP1, RBM20, RBM22, RBM24, RBM4, RBM41, RBM7, RBPMS, RNPC3, SLBP, SLU7, SNRPC,
SRSF3, SRSF6, TARBP2, TRA2B, U2AF1, U2AF1L4, U2AF2, ZC3H14, ZRSR2
